Signet-ring cell adenocarcinoma gastric
Homo sapiens, DisGeNET, all sources

UMLS: C1335965
Class: Neoplastic Process

Score below 0.1, mostly text-mined (8):
- CDH1 (cadherin 1)
- CDX2 (caudal type homeobox 2)
- FGF2 (fibroblast growth factor 2)
- FGF13 (fibroblast growth factor 13)
- FN1 (fibronectin 1)
- GATA3 (GATA binding protein 3)
- UPK2 (uroplakin 2)
- HPSE (heparanase)
